# P00054 Toll receptor signaling pathway

Organism: Rattus norvegicus
Source: miEAA, miRWalk Pathways mature

microRNAs (1):
rno-miR-24-3p
